# Epl(WBbt:0006000)

Organism: Caenorhabditis elegans
Source: WormEnrichr library Anatomic Associations WormBase 2018
Set type: genes associated with an anatomical structure

Genes (9):
- elt-2 (Transcription factor elt-2)
- F22B7.9 (uncharacterized protein)
- F53H8.3 (Major facilitator superfamily (MFS) profile domain-containing protein)
- pha-4 (Defective pharyngeal development protein 4)
- rsks-1 (Ribosomal protein S6 kinase beta)
- smp-1 (Sema domain-containing protein;Semaphorin-1A)
- tbx-8 (T-box transcription factor tbx-8)
- tbx-9 (T-box transcription factor tbx-9)
- unc-32 (V-type proton ATPase 116 kDa subunit a 1)
